Compound: PD227467
Species: Homo sapiens
Database: Probes & Drugs

Targets (9):
- ALDH1A1 (aldehyde dehydrogenase 1 family member A1): biochemical pActivity 6.2
- FFP: biochemical pActivity 4.55
- HTT (huntingtin): biochemical pActivity 4.6
- KMT2A (lysine methyltransferase 2A): biochemical pActivity 4.4
- LMNA (lamin A/C): biochemical pActivity 4.9
- MEN1 (menin 1): biochemical pActivity 5.45
- MITF (melanocyte inducing transcription factor): cellular pActivity 4.72
- POLB (DNA polymerase beta): biochemical pActivity 5.3
- PTPN11 (protein tyrosine phosphatase non-receptor type 11): biochemical pActivity 5.55
